# positive regulation of hydrogen peroxide biosynthetic process

Organism: Sus scrofa
Source: Gene Ontology annotations
Aspect: biological process
Evidence codes: IEA electronic annotation

Any process that increases the rate, frequency or extent of hydrogen peroxide biosynthesis. The chemical reactions and pathways resulting in the formation of hydrogen peroxide (H2O2), a potentially harmful byproduct of aerobic cellular respiration which can cause damage to DNA.

Genes annotated directly (2):
- DUOXA1 (dual oxidase maturation factor 1): involved in, IEA
- DUOXA2 (dual oxidase maturation factor 2): involved in, IEA

Identifier: GO:0010729
Synonyms: positive regulation of hydrogen peroxide biosynthesis
Parent terms: is a regulation of hydrogen peroxide biosynthetic process; is a positive regulation of reactive oxygen species biosynthetic process
Regulates: positively regulates hydrogen peroxide biosynthetic process
